# AAUGCCC

Organism: Sus scrofa
Source: miEAA, miRBase Seed family mature

microRNAs (1):
ssc-miR-365-3p
